# not (non-stop)

Organism: Drosophila melanogaster
Source: TransmiR v3, ChIP-seq

Level 1: binding at a predicted promoter (134):
dme-let-7 dme-mir-10 dme-mir-100 dme-mir-1000 dme-mir-1001 dme-mir-1003 dme-mir-1006 dme-mir-1010 dme-mir-1012 dme-mir-1013 dme-mir-1015 dme-mir-10404 dme-mir-11 dme-mir-11182 dme-mir-12 dme-mir-125 dme-mir-13a dme-mir-13b-1 dme-mir-13b-2 dme-mir-14 dme-mir-184 dme-mir-190 dme-mir-193 dme-mir-2279 dme-mir-2282
dme-mir-2283 dme-mir-2489 dme-mir-2492 dme-mir-2493 dme-mir-2494 dme-mir-2497 dme-mir-2498 dme-mir-2500 dme-mir-2501 dme-mir-263a dme-mir-275 dme-mir-276a dme-mir-279 dme-mir-281-1 dme-mir-281-2 dme-mir-283 dme-mir-286 dme-mir-2a-1 dme-mir-2a-2 dme-mir-2b-2 dme-mir-2c dme-mir-3 dme-mir-303 dme-mir-304 dme-mir-305
dme-mir-306 dme-mir-307a dme-mir-308 dme-mir-309 dme-mir-310 dme-mir-311 dme-mir-312 dme-mir-313 dme-mir-315 dme-mir-318 dme-mir-33 dme-mir-3641 dme-mir-3642 dme-mir-3643 dme-mir-3644 dme-mir-3645 dme-mir-375 dme-mir-4 dme-mir-4910 dme-mir-4914 dme-mir-4915 dme-mir-4918 dme-mir-4940 dme-mir-4941 dme-mir-4942
dme-mir-4944 dme-mir-4946 dme-mir-4949 dme-mir-4951 dme-mir-4953 dme-mir-4954 dme-mir-4956 dme-mir-4957 dme-mir-4958 dme-mir-4960 dme-mir-4961 dme-mir-4962 dme-mir-4964 dme-mir-4965 dme-mir-4968 dme-mir-4969 dme-mir-4970 dme-mir-4971 dme-mir-4972 dme-mir-4974 dme-mir-4977 dme-mir-4978 dme-mir-4981 dme-mir-5 dme-mir-6-1
dme-mir-6-2 dme-mir-6-3 dme-mir-7 dme-mir-79 dme-mir-8 dme-mir-92a dme-mir-92b dme-mir-9370 dme-mir-9371 dme-mir-9372 dme-mir-9374 dme-mir-9375 dme-mir-9377 dme-mir-9380 dme-mir-9382 dme-mir-9388 dme-mir-965 dme-mir-966 dme-mir-967 dme-mir-970 dme-mir-980 dme-mir-982 dme-mir-991 dme-mir-992 dme-mir-994
dme-mir-995 dme-mir-996 dme-mir-997 dme-mir-998 dme-mir-999 dme-mir-9b dme-mir-9c dme-mir-iab-4 dme-mir-iab-8
